# carbonate dehydratase activity (GO:0004089)

Organism: Mus musculus
Source: miEAA, GO Annotations indirect mature

microRNAs (60):
mmu-let-7b-5p, mmu-miR-105, mmu-miR-10a-5p, mmu-miR-10b-5p, mmu-miR-1188-5p, mmu-miR-1194, mmu-miR-1195, mmu-miR-1199-5p, mmu-miR-124-3p, mmu-miR-1264-3p, mmu-miR-126a-5p, mmu-miR-129-1-3p, mmu-miR-129-2-3p, mmu-miR-150-5p, mmu-miR-181a-5p, mmu-miR-1895, mmu-miR-1896, mmu-miR-1955-5p, mmu-miR-223-3p, mmu-miR-291a-3p, mmu-miR-294-3p, mmu-miR-295-3p, mmu-miR-296-3p, mmu-miR-297b-3p, mmu-miR-301b-3p,
mmu-miR-302a-3p, mmu-miR-302b-3p, mmu-miR-302d-3p, mmu-miR-3064-5p, mmu-miR-3082-5p, mmu-miR-3085-3p, mmu-miR-3087-3p, mmu-miR-3089-5p, mmu-miR-3090-3p, mmu-miR-3097-5p, mmu-miR-3099-3p, mmu-miR-3110-5p, mmu-miR-3113-5p, mmu-miR-339-5p, mmu-miR-3470b, mmu-miR-363-5p, mmu-miR-369-3p, mmu-miR-374b-5p, mmu-miR-466a-3p, mmu-miR-466b-3p, mmu-miR-466c-3p, mmu-miR-466d-3p, mmu-miR-466e-3p, mmu-miR-466n-3p, mmu-miR-466p-3p,
mmu-miR-467g, mmu-miR-5125, mmu-miR-5127, mmu-miR-667-3p, mmu-miR-669m-3p, mmu-miR-706, mmu-miR-709, mmu-miR-759, mmu-miR-876-5p, mmu-miR-9-5p
